Organism: Rattus norvegicus
Source: Rat Genome Database disease ontology annotations
Evidence codes: ISO sequence orthology

Genes annotated directly (10):
- Atf6 (activating transcription factor 6): ISO from CTD PMID:26029869
- Bdnf (brain-derived neurotrophic factor): susceptibility, ISO PMID:21640793
- Cnga3 (cyclic nucleotide gated channel subunit alpha 3): ISO from ClinVar PMID:11536077; ISO PMID:11536077; ISO from CTD PMID:30418171
- Cngb3 (cyclic nucleotide gated channel subunit beta 3): ISO from CTD PMID:30418171 | susceptibility, ISO PMID:10958649
- Gnat2 (G protein subunit alpha transducin 2): ISO from CTD PMID:12077706; ISO PMID:12077706
- Hcn1 (hyperpolarization-activated cyclic nucleotide-gated potassium channel 1): ISO from ClinVar
- mt-Nd1 (NADH dehydrogenase 1, mitochondrial): ISO from ClinVar PMID:21144833
- mt-Nd3 (NADH dehydrogenase 3, mitochondrial): ISO from ClinVar
- Nbas (NBAS subunit of NRZ tethering complex): ISO from ClinVar PMID:25741868
- Pde6h (phosphodiesterase 6H): ISO from CTD PMID:25739440

Further genes annotated to more specific terms (5):
Opn1sw, Cacna1f, Opn1mw, Pde6c, Cabp4

Disease: color blindness
A blindness that is characterized by the inability or decreased ability to see color, or perceive color differences, under normal lighting conditions.
Identifier: DOID:13399
Synonyms: color vision defect; color vision defects; color vision deficiency; colour blindnes; colour blindness; colour vision deficiency
Parent terms: is a blindness
Child terms with annotated genes: blue color blindness (1); red-green color blindness (1); achromatopsia (9)
